Relations of Homo sapiens EFNA5 in MSigDB transcription factor motif sets, through Pathway Commons

EFNA5 has its expression controlled by CEBPA; CEBPB; DBP; E2F1; E2F4; ELK1; FOXA1; FOXC1; FOXL1; FOXQ1; HNF1A; KLF12; LEF1; MAZ; MTF1; PAX4; PBX1; PRRX2; RB1; SP1; TFDP1; TFDP2; ZNF384.